# corticotropin-releasing hormone binding

Organism: Xenopus tropicalis
Source: Gene Ontology annotations
Aspect: molecular function
Evidence codes: IBA biological aspect of ancestor; IEA electronic annotation

Binding to corticotropin-releasing hormone, a polypeptide hormone involved in the stress response. It is released by the hypothalamus and stimulates the release of corticotropin by the anterior pituitary gland.

Genes annotated directly (2):
- crhbp (corticotropin releasing hormone binding protein): enables, IEA; IBA
- crhr1.2 (corticotropin releasing hormone receptor 1, gene 2): enables, IBA

Identifier: GO:0051424
Synonyms: corticoliberin binding; corticotropin-releasing factor binding; CRF binding; CRH binding
Parent terms: is a peptide hormone binding
